Transcription factor: ZSCAN30 (zinc finger and SCAN domain containing 30)
Species: Homo sapiens
Database: ChEA3 tissue library, osteoblast
Content: genes co-expressed with the factor in samples of this tissue

Co-expressed genes (300):
KLF8 ZNF397 ZNF37A ZNF470 ZNF333 BMS1P1 UBE2Q2P2 ZNF585B ZNF44 ZNF846 ZNF83 ZNF471 ZNF37BP ZNF225 GOLGB1 ZNF611 CCDC180 BCLAF3 SREK1 ZNF527 ZNF844 SLC35A3 ZNF791 UBN2 ZNF546
KTN1 INTU ZNF606 FAM227A NFX1 AMT CCDC162P ZNF567 CLN5 CCDC144BP ZNF605 MYCBPAP HYDIN UBE2Q2P1 SENP7 CSPG4P12 RP11-44F14.1 RSKR PHC3 SPPL2A RP11-726G1.1 DDR2 KCNT1 DNAH10 PURA
ABO LILRB4 AGO3 RSPH3 ZNF621 ZNF841 CATSPER2 PEAK1 NPIPB4 EFCAB6 GTF2IRD2 ZNF667 ATOSA RP11-15G8.1 ZNF234 AC024560.3 MANSC1 ZNF529 N4BP2L2 GOLM2 ATRX ZNF347 USP8 ZNF268 CD180
ZMYM6 ALG13 ZDHHC15 GTF2IP12 HERC2P9 NBPF12 RYR3 ZKSCAN1 BMPR1A TMEM67 TCTN1 KIF3A ARMC10 RCOR3 NRIP2 FAM169BP PEX1 ZNF655 ZNF382 HYDIN2 ZNF224 DOP1A ZNF571 ZNF280D DDHD1
ODF2L ZNF431 GON4L ARID4B NPHP3 SCAI LRCH3 SCART1 ZNF761 FAM106A VPS13A ZNF583 GOLGA6L10 SCAND2P PPP1R12B TAF1 TNR LRRC37BP1 ALG11 USP48 NBPF10 MDM4 NCBP3 STK3 ABI2
DRC3 RABGAP1L C2orf92 ZNF814 BPTF ZNF549 ZNF197 RNPC3 ABHD18 BRWD3 CPN2 TUT4 GRM6 GOLGA6L5P ZNF708 ACADSB DENND2C TMEM106B CTD-2245F17.3 ITSN2 CYP2C9 ZNF7 MBD5 PFN1P2 ZNF875
MACROD2 ZFP82 AGO4 FAM120C TPR ZNF568 AMD1P4 ZFP14 NOX5 LASP1NB VPS13B GABPB2 SH3YL1 MON2 ARID4A ARIH1 MPDZ GK5 CFP ZNF638 SLC2A11 SENP6 ZNF559 FBXL20 CARF
STX7 ZNF345 ZC3H6 ATP6AP1L KMT2E ZNF585A TBC1D32 CCDC40 ULK2 ZNF528 BRAF ZNF662 ARL10 OGA ZNF493 VPS54 AC005154.7 IFT80 SPEF2 EPHA1 ZC3H14 SOS1 LRRC37A2 EFHC1 SMIM14
ZFP90 CBFA2T2 ZNF439 KCNB1 RBM26 TTBK2 DNAJC10 ZNF445 DMTF1 RBM25 CCDC144A SERAC1 QTMAN HYCC2 SEPTIN14 ZNF587 CAPS2 RALGAPA1 ZNF766 TMC2 PHKB DOCK5 GTSF1 CECR7 NEK7
SBF2 ZNF320 EPB42 DDHD2 ATXN3 FNBP4 CYP4A11 CYP46A1 ETFBKMT UBAP1L ZBP1 FAM47E SLC30A4 ZNF441 TBCK RABL2A GCC2 NAPB PARP6 NAALADL2 UBR2 APC SGK3 LATS1 GLS
BRD10 GPR83 ZNF160 FBXW2 OSBPL2 USP6 POLN DYNC2I1 MAPT SRD5A1 NDUFAF7 ACOX2 DYNC2LI1 SCAF11 CYP2B7P ARHGEF35 C1orf141 FGF14 VPS8 ZNF264 BAZ2B RGR PPIP5K1 ATP5F1AP10 NMUR1
GAB1 RP11-568K15.1 DCAF17 PLEKHM1P1 RIMKLB RUFY3 MYH7B TAB3 ZNF677 ZNF780A AGGF1 ANAPC4 ZNF84 ZKSCAN3 HTN1 SLC24A1 RAB21 NLRC3 SLC23A1 NHLRC2 FAM13B TMPRSS4 SNX14 UBXN2B CRYZP1
